Organism: Homo sapiens
Source: DoRothEA, low-confidence levels D and E
Confidence scale: A (highest, curated) to E (lowest, predicted from motifs or co-expression)

Confidence E, negative mode of regulation (743):
AAGAB, ABAT, ABCA5, ABCC1, ABCC11, ABI2, ABITRAM, ACAD10, ACSM1, ADD3, ADGRG1, AGTPBP1, AHI1, AJAP1, AKAP11, AKAP6, AKT3, ALDH1L1, ALDOA, ALG10B, ALG13, ALMS1, AMZ1, ANAPC4, ANGEL1,
ANGEL2, ANK2, ANKAR, ANKHD1, ANKRD10, ANKRD13D, ANKRD36, ANKRD36B, ANKRD36C, ANKRD44, ANKRD45, ANKRD54, ANKS3, AP1S1, AP2S1, AP4M1, APC2, APH1B, APLF, APLP1, APOBEC4, ARG2, ARGLU1, ARHGAP25, ARHGAP32,
ARHGAP42, ARHGEF10L, ARID2, ARID4A, ARID4B, ARK2N, ARMC2, ARNT, ASB14, ASB3, ASPDH, ASXL1, ATAD2B, ATAT1, ATF2, ATG2B, ATOSA, ATP11A, ATP2B4, ATP8A1, ATXN3, AXIN1, B3GALT5, BAZ2B, BBIP1,
BCLAF1, BCLAF3, BICC1, BLTP1, BPTF, BRAF, BRD2, BRSK2, BRWD1, BRWD3, BTBD3, C11orf97, C12orf76, C19orf44, C19orf81, C1QTNF9B, C2CD3, CA5B, CALY, CAMK2A, CAPRIN2, CARF, CASD1, CAST, CATIP,
CATSPERB, CBX5, CBX8, CCDC181, CCDC184, CCDC186, CCDC191, CCDC30, CCDC34, CCDC39, CCDC42, CCDC50, CCDC66, CCDC74A, CCDC74B, CCDC82, CCN3, CCNT2, CCP110, CDC14A, CDH22, CDK2AP2, CDK4, CELF6, CEP112,
CEP120, CEP126, CEP164, CEP170, CEP290, CEP295NL, CEP44, CEP57, CEP57L1, CEP85L, CEP95, CFAP210, CFAP251, CFAP36, CFAP44, CFAP45, CFAP53, CFAP54, CFAP61, CFAP69, CFAP74, CFAP91, CFAP97, CHD6, CHIC1,
CHL1, CHLSN, CHMP1A, CHN1, CHRNA3, CIB4, CIMAP1C, CIMAP3, CIMIP4, CLASP2, CLCN6, CLIC5, CNOT6L, CNOT7, CNTLN, CNTRL, COL2A1, COQ6, CPLANE2, CPNE2, CPSF6, CRBN, CREB1, CREBZF, CRIP2,
CRYZL1, CSNK1G2, CSPP1, CSTF2, CSTPP1, CTDSPL2, CTNND2, CTXN2, CUBN, CWC25, CXADR, CYB561, CYP11A1, CYP11B1, CYP39A1, CYRIA, DACH2, DBN1, DCUN1D4, DDHD1, DDX17, DDX47, DENND2A, DERL3, DEUP1,
DGKE, DGKH, DIAPH3, DICER1, DLEC1, DLGAP3, DMAC2, DMTF1, DNAAF11, DNAH1, DNAH2, DNAH6, DNAJB14, DNAJC10, DNALI1, DNTTIP1, DOC2A, DPCD, DPY19L2, DPY19L3, DRC9, DSE, DTNA, DTWD1, DUSP21,
DXO, DYNC2I1, DYNC2I2, DYNC2LI1, ECSCR, EFCAB7, EFHC1, EFHD2, EIF3I, EIF4E3, ELK4, ELP1, EML1, EML2, EML4, ENDOV, EPCIP, EPM2AIP1, EPS15, ERI3, ERICH6B, ETNK1, ETS2, EYS, FAM135B,
FAM76B, FAM91A1, FBXL2, FBXO3, FER, FGD4, FGF1, FGF11, FGFR2, FHAD1, FHL1, FKTN, FMR1, FNBP4, FNDC3A, FNDC9, FOXN2, FSD1L, FUBP1, FXYD1, FYRD1, G2E3, GABBR1, GABRG1, GALNS,
GAS7, GCC2, GCK, GCNT7, GDE1, GFER, GLCCI1, GLMN, GNAI2, GNG2, GNL1, GOLGA8N, GOT1L1, GPATCH2L, GPR107, GPR135, GPR179, GPR19, GPRASP1, GSTZ1, GTF2F1, GULP1, HACE1, HDAC7, HECTD2,
HIC1, HMBOX1, HMG20B, HNRNPF, HNRNPH1, HOATZ, HPCAL1, HPCAL4, HSD17B13, HSP90B1, HSPH1, HYCC2, ICA1L, IDH2, IFT122, IFT22, IFT56, IFT70B, IFT81, IKZF5, IL18, IL5RA, IMPG1, INO80D, INTU,
IPO11, IQCE, IQCH, IQCN, IQSEC1, ITGB3BP, ITSN1, JAKMIP2, JAM3, JMJD8, KATNAL1, KATNAL2, KCNA3, KDM3A, KDM6B, KIAA0753, KIAA1328, KIAA2012, KIF24, KIF27, KIF3A, KIFC3, KLF4, KLHDC1, KLHDC8B,
KLHL18, KMT2A, KPNA5, L1CAM, L3MBTL2, LDLRAD2, LDLRAD4, LETM2, LIMCH1, LRCH3, LRIG2, LRP6, LRRC70, LRRC73, LRRIQ1, LUC7L3, LYST, MAGEH1, MAGI1, MAML2, MAP1A, MAP3K2, MAP3K4, MAP4K3, MAP4K5,
MAPK10, MAPK8, MAPKBP1, MAPRE2, MARCHF6, MARCHF7, MARK3, MATR3, MBD6, MBNL3, MBTD1, MCM7, MCTP1, MGAT4C, MICU3, MIPOL1, MOB1B, MON2, MORN3, MPPED2, MRE11, MRTFB, MSANTD1, MSI2, MSL1,
MTF2, MTMR7, MVK, MVP, MYADM, MYO5B, MYSM1, MZF1, N4BP2L2, NAA16, NACAD, NAGLU, NAPB, NAV3, NBPF19, NCOR2, NECAP1, NEK10, NFATC2, NGEF, NHS, NIN, NIPBL, NKAIN1, NKAIN4,
NKTR, NME9, NOG, NOL4, NOL4L, NONO, NOTCH1, NOX4, NPEPL1, NPHP3, NR2C2, NR2F2, NSD3, NUDCD1, NUDT2, ODF2L, OGA, OGT, ORAI3, OSBP2, OXR1, P3H3, PABIR3, PACSIN1, PAK6,
PALM2AKAP2, PALM3, PAN3, PARP8, PAXBP1, PBXIP1, PCED1B, PCF11, PCSK1N, PDE4B, PDE8A, PEAK1, PEX5L, PHC1, PHC3, PHF3, PHIP, PHTF1, PICK1, PIK3R2, PITPNM1, PKNOX2, PKP4, PLAG1, PLCB4,
PLEKHG5, PLIN5, PLTP, PLXNB1, PMFBP1, PMS1, PNISR, PNMA1, PNMA8A, PNMA8B, POLA2, POLK, POLL, POMGNT1, POR, POT1, POU2F1, PPM1E, PPP1R12A, PPP1R17, PPP1R21, PPP4R3A, PPP6R3, PPWD1, PRKAR1B,
PRKAR2B, PRKCG, PRKD3, PRSS54, PSIP1, PSMB7, PTAR1, PTBP2, PTGES3L, PTGES3L-AARSD1, PTPDC1, PTPN13, PTPRE, PUM1, PXK, PYCR2, QSOX2, QTRT2, RAB36, RAB8B, RALGAPA1, RANBP10, RAPGEF6, RASA1, RASA2,
RASAL2, RASGEF1B, RBM25, RBPJ, RC3H1, RCOR3, REPIN1, RER1, REV1, REXO2, RFX4, RFX7, RGS3, RIC1, RICTOR, RIIAD1, RIMKLB, RIN1, RND2, RNF139, RNF182, RNF217, RNF32, RPL21, RPL35A,
RPS6KA5, RTL6, RTP5, RUFY2, RUFY3, RUNDC1, SARDH, SAXO4, SCLT1, SCML4, SDK2, SEC61A2, SENP3, SENP6, SENP7, SEPSECS, SERPINE1, SESN3, SF1, SF3B1, SH3PXD2A, SIK3, SIX3, SLC12A1, SLC23A1,
SLC25A27, SLC25A36, SLC3A1, SLC47A2, SLC4A2, SLC4A7, SLC8A3, SMAD5, SMARCAD1, SMARCC2, SMC5, SMCHD1, SMG7, SMKR1, SNX13, SNX4, SORBS2, SOX3, SP100, SP4, SPATA13, SPATA2, SPATA33, SPATA6, SPATA6L,
SPDYE2B, SPEM1, SPICE1, SRGAP1, SRRM1, SRSF10, SRSF11, STARD9, STEAP2, STIMATE-MUSTN1, STK33, STOML2, STRIP1, STRN4, STYXL2, SULF2, SWSAP1, SYCP2, SYNE1, SYT6, SYTL2, TAOK2, TASP1, TBC1D32, TBCEL,
TCERG1, TCF4, TCTN2, TEKT1, TET2, TEX264, TEX56P, TFAP2E, THAP10, THOC1, THOC2, THSD7A, TLDC2, TMEM132A, TMEM212, TMEM231, TMEM234, TMEM67, TMEM9, TMIE, TNKS, TP53BP1, TP53INP1, TPM3, TRAPPC2L,
TRDMT1, TRIM2, TRIM33, TRIM46, TRIT1, TRPC1, TSNAXIP1, TSPAN19, TSPOAP1, TSPYL4, TTBK2, TTC14, TTC17, TTC21B, TTC23L, TTC39B, TTF1, TUB, TUT4, TXNDC17, TYW2, U2AF1, U2SURP, UBE2Z, UBN2,
UHRF2, ULK4, USP45, VAMP4, VPS13B, VPS13C, VPS36, VRK3, WASHC4, WDPCP, WDR13, WDR19, WFDC3, WHR1, WIPF2, WIZ, WNK3, WSB1, XPR1, XRN1, YTHDC1, YTHDC2, YWHAQ, ZBTB10, ZBTB25,
ZBTB37, ZBTB44, ZC2HC1A, ZC3H10, ZC3H6, ZDHHC17, ZFAT, ZFHX4, ZMYM2, ZNF136, ZNF141, ZNF184, ZNF19, ZNF207, ZNF224, ZNF24, ZNF25, ZNF254, ZNF273, ZNF280D, ZNF287, ZNF292, ZNF324B, ZNF326, ZNF354B,
ZNF396, ZNF445, ZNF451, ZNF473, ZNF483, ZNF487, ZNF519, ZNF529, ZNF548, ZNF638, ZNF677, ZNF736, ZNF791, ZNG1E, ZP1, ZRANB2, ZSCAN18, ZSCAN5A

Transcription factor: RFX3 (regulatory factor X3)
